# amelanotic melanoma

Organism: Rattus norvegicus
Source: Rat Genome Database disease ontology annotations
Evidence codes: ISO sequence orthology

An unpigmented malignant melanoma. It is an anaplastic melanoma consisting of cells derived from melanoblasts but not forming melanin. (Dorland, 27th ed; Stedman, 25th ed)

Genes annotated directly (1):
- Ifnb1 (interferon beta 1): ISO from CTD PMID:15990972

Identifier: DOID:4359
Synonyms: amelanotic melanomas
Parent terms: is a melanoma
